# E4F1 (E4F transcription factor 1)

Organism: Homo sapiens
Source: ChEA3 tissue library, breast
Content: genes co-expressed with the factor in samples of this tissue

Co-expressed genes (300):
KMT5C RHOT2 ACAP3 TELO2 PIGQ MAPK8IP3 PPP1R16A ZNF205 RHPN1 RAB40C CFAP410 CLCN7 WDR90 RABEP2 TSC2 NOXA1 PTOV1 CHTF18 MIB2 SPPL2B IDUA ZSWIM8 KIFC2 AP1G2 TAF1C
UBALD1 CAPN15 TMEM259 C1orf159 PNKP FASTK HDAC10 RHBDF1 SGSM2 PKD1P6 NPIPA1 RTEL1-TNFRSF6B TNK2 DNASE1L2 FAAP100 MYL5 NPDC1 ANAPC2 DGKQ CLASRP SIGIRR PIDD1 ZFTRAF1 DMPK ADCK5
BRF1 ROGDI ATG4B HSF4 B4GALNT4 D2HGDH ARFGAP1 TUBGCP6 MAN2C1 SNAPC4 RAB11FIP3 ZC3H3 CPSF1 NPIPB3 LIME1 ATP13A1 VPS9D1 PPP1R12C TAFAZZIN CHKB-CPT1B AMDHD2 NME3 LRCH4 ZNF213 WDR24
ZNF692 MROH1 AC138969.4 CTBP1 RP11-274B21.3 NPIPA7 TMEM175 FAAH BICDL2 RTEL1 SLC25A29 AKAP8L WASH2P HAGHL APBB3 SULT1A3 PKD1 ANKRD13D DTX3 NEURL4 ZBTB48 IFT140 TCIRG1 CAPN10 FHIP2B
AC093838.4 GLI4 CPT1B LMF1 ASPSCR1 MGRN1 KCTD13 HEXD LZTS2 GRAMD1A SHARPIN SLC2A4RG HIP1R CRIP2 DPP7 MZF1 ARHGAP33 CRACR2B EME2 PRR22 LUC7L MYO15B RECQL4 HGS PILRB
AGAP6 CNKSR1 RP11-514P8.6 DHX34 INPPL1 RNF31 WASH7P DENND6B WASH3P EML3 RFNG NBEAL2 OGFR TNFRSF14 RING1 KMT2B INTS1 PARP10 MTA1 SYMPK TEPSIN TRAPPC14 GGA1 SIX5 CENPT
MED25 CCDC78 DGKZ SF3A2 AKAP17A ZNF316 FCSK SH3GL1P3 PLEKHH3 PLXNB1 EPS8L1 DCAF15 PRR36 GAK EDC4 TRMT2A RASSF7 PACS2 SCRIB TP53I13 DUS1L RP11-1212A22.1 SGSM3 RBBP8NL LMF2
CHKB TMEM86B HSF1 POLRMT WDR6 CEP131 PPIL2 RP11-231C14.4 CCDC154 WASH6P PPP1R37 MICALL2 FAM193B PLA2G4B MMP25 WBP1 PLXNA3 NPEPL1 FZR1 RPUSD1 ARVCF SLX1A HOOK2 RUSF1 FAM156B
STK25 ARMC5 TYK2 AGAP5 ADAMTS14 ANKS3 FBXL19 ZNF444 ABHD17A CAMSAP3 TCF25 SLC26A1 NPIPB5 SHC2 FLAD1 PCED1A ENKD1 KAT8 INTS11 LAMA5 PAK4 LZTR1 DRC4 ARHGAP39 TRABD
HMG20B PNPLA7 TEAD3 OBSL1 GPS1 USP20 AGAP3 EHMT2 MAMDC4 MAU2 SAP25 ADAMTS13 TBKBP1 SH3GLB2 SGSH CIAO3 SPDYE10 CROCC TBL3 SLC38A10 SCNN1D TBC1D17 TNRC18 ZNF865 NUMA1
RABL6 NSMF SLC75A1 HDAC6 MIIP PPP6R2 YJU2B GSDMD SNRNP70 IRF3 GIGYF1 RP11-1212A22.4 AGER ZMIZ2 ENGASE PICK1 ASIC3 FHOD1 SBNO2 SSBP4 ZBTB17 LRRC45 CSAD INPP5E PGAP6
ANO8 NAA60 GRK2 PRSS22 PFKL WASHC1 SLC49A3 LRRC56 UCKL1 ATAD3B SAMD10 XAB2 AGAP9 CPLX1 ABCA7 RP11-34P13.15 NCKAP5L TTLL3 FBXW5 FAHD2CP ANKRD11 DVL1 ZNF467 MAST2 CYBC1
